Chloroflexus aurantiacus Y-400-fl: curated Gene Ontology annotations
Source: UniProt-GOA
Evidence codes: ISS sequence or structural similarity

glycerol kinase activity (molecular function, GO:0004370)
- glpK (Glycerol kinase): enables, ISS

glycerol metabolic process (biological process, GO:0006071)
- glpK: involved in, ISS
